protein sequestering activity
Candida dubliniensis CD36, Gene Ontology annotations

Binding to a protein to prevent it from interacting with other partners or to inhibit its localization to the area of the cell or complex where it is active.

Identifier: GO:0140311
Parent terms: is a molecular sequestering activity
Aspect: molecular function
Evidence codes: IEA electronic annotation

Genes annotated directly (2):
- BMH1 (14-3-3 family protein): enables, IEA
- OFD1 (oxidative DNA demethylase): enables, IEA
